# positive regulation of mitochondrial transcription (GO:1903109)

Organism: Mus musculus
Source: miEAA, GO Annotations indirect mature

microRNAs (9):
- mmu-miR-875-5p
- mmu-miR-669f-3p
- mmu-miR-291b-3p
- mmu-miR-362-5p
- mmu-miR-340-5p
- mmu-miR-101b-3p
- mmu-miR-350-3p
- mmu-miR-451a
- mmu-miR-144-3p
